Gene list: myod1
Species: Homo sapiens
Database: Harmonizome dataset GeneRIF Biological Term Annotations
Description: myogenic differentiation 1. This gene encodes a nuclear protein that belongs to the basic helix-loop-helix family of transcription factors and the myogenic factors subfamily. It regulates muscle cell differentiation by inducing cell cycle arrest, a prerequisite for myogenic initiation. The protein is also involved in muscle regeneration. It activates its own transcription which may stabilize commitment to myogenesis. [provided by RefSeq, Jul 2008] (NCBI Entrez Gene Database, 4654)
Set type: biological term
Association: gene-biological term associations from literature-supported statements describing functions of genes
Measurement: association by literature curation

Genes (6):
- MYOD1 (myogenic differentiation 1)
- MEF2C (myocyte enhancer factor 2C)
- CHRNA1 (cholinergic receptor nicotinic alpha 1 subunit)
- CHRNG (cholinergic receptor nicotinic gamma subunit)
- SREBF1 (sterol regulatory element binding transcription factor 1)
- MYOG (myogenin)
